Organism: Mus musculus
Source: DoRothEA, low-confidence levels D and E
Confidence scale: A (highest, curated) to E (lowest, predicted from motifs or co-expression)

Confidence E, negative mode of regulation (470):
1700003E16Rik, 4930579G24Rik, Abcc10, Abhd3, Abracl, Acta2, Actr10, Actrt3, Adgrb2, Adk, Agmo, Ahcyl1, Akap7, Aknad1, Ampd2, Ampd3, Ankrd13a, Anks4b, Anxa9, Aoc1, Aoc1l1, Aoc1l2, Aoc1l3, Apba3, Aph1b,
Aph1c, Apoe, Arf3, Arhgap39, Arhgef26, Arhgef6, Arhgef7, Arih2, Armcx5, Asb11, Asb18, Ascc3, Asic3, Asrgl1, Aste1, Atxn2l, Bean1, Bltp1, Brip1, Brsk1, Brwd1, Bsnd, Bst2, Cabyr, Cacna1c,
Cacna1d, Cacna2d3, Casp9, Cbln2, Ccdc112, Ccdc15, Ccdc170, Ccdc186, Ccdc77, Ccdc81, Ccl7, Ccnb1ip1, Ccny, Cd2ap, Cd40lg, Cdk11b, Cdk16, Cdnf, Cenph, Cenpq, Cep112, Cep295, Chac2, Chd3, Chd8,
Chrm1, Cimip1, Ckap2, Clip1, Clk1, Clrn1, Cmklr2, Cmtm3, Cntn3, Col5a2, Commd9, Cope, Cops7b, Cp, Cpt2, Crp, Crygb, Cul4b, Cyp19a1, Cyp20a1, D7Ertd443e, Dck, Ddhd2, Ddx19a, Ddx19b,
Ddx39a, Decr1, Deup1, Dhx32, Dhx9, Dmac2l, Dnaaf2, Dock11, Dock4, Dsn1, Efcab11, Ehhadh, Eif3h, Elac1, Elovl5, Enox2, Enpp1, Erc1, Eri2, Ermap, Exoc4, Exoc5, Faap24, Faim, Faiml,
Fam107a, Fam120a, Fam135a, Fancm, Fbxl19, Fbxo17, Fbxo43, Fbxo5, Fbxw11, Fcer1a, Fcer1g, Fcrl2, Fcrlb, Fem1a, Fem1al, Fhl1, Fimp1, Fosb, Fosl2, Fpr-rs3, Fpr-rs4, Fpr-rs6, Fpr-rs7, Fryl, Fsd2,
Fshr, G6pd2, G6pdx, Gal3st1, Gal3st3, Garnl3, Gdf9, Gins1, Gkap1, Glo1, Glt8d1, Glyatl3, Gng11, Gng4, Gpr174, Gpr34, Gramd1b, Grin2a, Gstz1, Gtf3c3, Gtse1, H6pd, Hars2, Has1, Hcrtr2,
Hddc3, Heatr6, Hexb, Hfe, Hfm1, Hirip3, Hsfy2, Hyal2, Ifit2, Ifne, Ift70a1, Ift70a2, Ift70b, Iftap, Impact, Ino80, Ino80c, Ints14, Irag2, Jam3, Kcnj10, Kcnj12, Kcnj15, Kcns3, Kdm3b,
Kdm4c, Kif11, Kif20b, Kif22, Kifc3, Klhdc1, Klhl21, Klhl25, Krt26, Ksr1, Lag3, Lancl2, Lbhd1, Lcmt2, Lcp1, Ldb2, Ldlrad4, Lias, Lipa, Lipk, Lmcd1, Lonrf1, Lrch4, Lrrc58, Lrrc75b,
Lyplal1, Macf1, Maea, Mageb18, Map10, Map2k4, Map3k19, Mapk8ip2, Marchf10, Marcks, Mcf2l, Meis2, Mfrp, Micos10, Mid2, Mmp19, Mns1, Mrgpra1, Mrgpra2a, Mrgpra2b, Mrgpra3, Mrgpra4, Mrgpra6, Mrgpra9, Mrgprb1,
Mrgprb2, Mrgprb3, Mrgprb4, Mrgprb5, Mrgprb8, Mrgprx1, Mrgprx2, Mrpl46, Mrpl54, Mrps18b, Msmp, Msr1, Mtif2, Mtmr1, Mtus1, Mvb12b, Myh11, Ndufb4, Ndufb5, Nek1, Nfat5, Nfkbid, Nfxl1, Nlrc4, Nox4,
Nr2f1, Nudcd1, Nup37, Nxn, Nyap2, Or10g7, Or10g9, Or10g9b, Or14j1, Or1b1, Or2a20, Or2a25, Or2a51, Or2a57, Or52j3, Or52w1, Or56a4, Or56a5, Orc3, Pakap, Parp9, Parpbp, Pcdhga8, Pcdhgb4, Pcgf2,
Pfdn2, Pfkm, Phf3, Phf7, Pi4k2a, Pigf, Pik3cb, Pik3r1, Pja1, Plcd1, Plekhb2, Plekhg5, Plpp6, Pls1, Pmm1, Pole, Pou6f2, Ppcs, Ppef1, Ppfia2, Ppp1r36, Ppp1r3a, Ppp3r1, Prdx1, Prim1,
Prkaca, Prkcq, Prr16, Prrc2b, Prrc2c, Psd3, Ptpn4, Rab11fip1, Rab27a, Rab2b, Rabgap1l, Rad51ap1, Ralgapa1, Rbbp8, Rbl2, Rbm43, Rcan3, Rcbtb2, Rcsd1, Rela, Rergl, Rev3l, Rfc3, Rgs12, Rgs9,
Rims1, Rmdn1, Rnf112, Rnf167, Rnf40, Rnft1, Ro60, Rps3, Rsl1, Rsrc2, Runx2, Sardh, Scg3, Scin, Sec23ip, Sft2d3, Sgk1, Simc1, Slain1, Slc14a1, Slc18b1, Slc26a4, Slc35a1, Slc43a1, Slc44a3,
Slc4a5, Slc4a7, Slc4a8, Slc71a2, Slco5a1, Smn1, Snai1, Snrk, Snrnp70, Sntg1, Snx16, Snx27, Sorbs3, Sowahb, Sox13, Sox4, Spdl1, Spint4, Spmip4, Spta1, St7, Stk32c, Stk36, Stk40, Stpg3,
Suclg1, Sufu, Sulf1, Supt7l, Syne1, Synpo2, Sytl2, Tal1, Tas2r119, Tatdn3, Tbc1d31, Tcf4, Thap11, Timmdc1, Tle3, Tle4, Tll1, Tmco5a, Tmem11, Tmem132d, Tmem17, Tmod3, Tnfaip8l3, Tnfsf13b, Tpk1,
Tpr, Tram1l1, Trappc11, Trim34a, Trim34b, Tsc22d3, Ttc8, Tyrp1, Ubd, Unc13c, Ush2a, Vps50, Vsnl1, Wdr59, Whrn, Xrcc2, Xrcc5, Yeats4, Zbtb14, Zbtb21, Zdhhc3, Zfp180, Zfp182, Zfp273, Zfp287,
Zfp429, Zfp455, Zfp456, Zfp493, Zfp58, Zfp623, Zfp672, Zfp708, Zfp72, Zfp85, Zfp87, Zfp874a, Zfp874b, Zfyve1, Zik1, Zkscan3, Zkscan4, Zscan12, Zwint, Zyx

Confidence E, positive mode of regulation (744):
1110059E24Rik 2310057M21Rik 2900092C05Rik 3110040N11Rik 4833420G17Rik 4930503L19Rik 4930550C14Rik 5730455P16Rik Aasdh Abcd3 Abhd18 Abi2 Acbd7 Adam32 Adat1 Adat2 Add3 Aebp2 Afg2a Agk Akap11 Aldh5a1 Alg10 Alg6 Alkbh6
Alms1 Anapc1 Anapc2 Anapc4 Angel2 Angptl3 Ankrd44 Arfip1 Arhgap12 Arhgap19 Ark2n Arl6ip6 Asah2 Atad2b Atad5 Atf2 Atf7 Atg2b Atm Atp10d Atr Atxn2 Atxn3 Atxn7 Atxn7l2
Avl9 B3gat2 B4galnt2 Bag3 Bag4 Bbs4 Bbs9 BC035947 BC048403 BC055324 Bcl2l15 Bivm Bora Brd10 Brd9 Bri3bp Brox Bub3 C2cd3 C2cd5 C330018D20Rik Carf Carnmt1 Casd1 Casp2
Casp8ap2 Cbr4 Cbx5 Ccdc138 Ccdc14 Ccdc18 Ccdc180 Ccdc191 Ccdc30 Ccdc39 Ccdc57 Ccdc66 Ccdc90b Ccer2 Ccnb1 Ccnt2 Ccsap Ccser1 Cct6b Cd47 Cd84 Cdca7 Cdk5rap1 Cdk6 Cenpc1
Cenpk Cenpu Cep120 Cep135 Cep152 Cep162 Cep290 Cep43 Cep44 Cep57 Cep57l1 Cep78 Cep83 Cep85l Cep97 Cept1 Cfap54 Cgas Chd6 Chd9 Chic1 Chka Chml Chordc1 Clcn3
Clec2d Clec2e Clec2g Clec2h Clec2i Cmc1 Cmtm1 Cmtr2 Cnot2 Cnot6 Cntrl Cog3 Cog5 Cog6 Cog7 Commd10 Commd3 Commd4 Cox18 Cpeb3 Cplane1 Cpox Cpsf6 Creb1 Crlf3
Crot Csnk1g3 Cstf3 Ctdspl2 Cyp2r1 Dcaf17 Dcaf8 Dclre1c Dcp2 Ddhd1 Ddx17 Dennd10 Denr Dhx36 Dlec1 Dmap1 Dmtf1 Dmtf1l Dnah1 Dnajb14 Dop1a Dpy19l3 Dpy19l4 Dtwd1 Dtwd2
Dus4l Dusp18 Dzank1 E2f5 Edrf1 Eed Eeig2 Efhc1 Elk4 Elmod2 Elp1 Eme2 Emsy Epc1 Epm2aip1 Ercc5 Ercc6 Erlin1 Ermard Ermardl2 Ermp1 Etf1 Exoc1 Exog Exosc10
Exosc3 Exosc8 Exosc9 Fam111a Fam133b Fam149b Fam227b Fam76a Fam76b Fancd2 Fancf Fancl Far1 Fastkd1 Fastkd3 Fbxl4 Fbxo22 Fbxo4 Fbxo48 Fbxw8 Fchsd1 Fermt1 Fgfbp3 Fgfr1op2 Fhip1b
Fignl1 Fktn Fnbp1l Foxj3 Fpgt Fsd1l Fubp1 Fus Fut10 G2e3 Gabpa Garin1a Gatad1 Gdap2 Gen1 Gigyf1 Gins2 Glmn Gmnn Gmppa Gnptab Gon4l Gopc Gorab Gpatch2
Gpr63 Gprasp3 Gsap Gtf2ird2 Gtpbp10 Guf1 Gxylt1 Helb Hells Henmt1 Hgd Hgsnat Hmgn1 Hnrnpa2b1 Hnrnpa3 Hnrnpd Hnrnph1 Hp1bp3 Hps4 Hus1 Hycc2 Ice2 Igip Ikzf2 Ino80d
Ints2 Ints4 Ints7 Ints8 Invs Iqcc Jrkl Katnbl1 Kcnip4 Kcnmb3 Kctd13 Kctd19 Kif27 Kin Kntc1 L2hgdh Lats1 Ldah Letmd1 Lin9 Lmln Lnpep Lpar6 Lratd2 Lrig2
Lrp6 Lrrc39 Ltb4r2 Lyrm7 Magohb Mak Man2c1 Map3k1 Mapkapk5 Marchf1 Mau2 Mbd4 Mbtd1 Mcm9 Mdm2 Mdm4 Med23 Med6 Mettl15 Mettl17 Mettl25 Mettl3 Mettl4 Mettl6 Mfsd8
Mgme1 Mindy2 Mipol1 Mis18bp1 Mitd1 Mknk1 Mks1 Mlh3 Mms22l Mob1b Mon2 Morc3 Mosmo Mphosph9 Mppe1 Mre11a Mrps25 Msantd2 Msh2 Msh5 Mss51 mt-Nd6 Mtap Mtbp Mterf1a
Mterf1b Mtf2 Mthfsd Mtmr4 Mtrf1 Mtx3 Mxd3 Myo5a Mysm1 N4bp2l2 Napb Ncbp1 Ndc1 Nek3 Nemp1 Neu3 Nfya Nhlrc2 Nhlrc3 Nit2 Nktr Nlk Nmnat1 Nol9 Npat
Nr2c1 Nrde2 Nrg4 Nsd3 Nsun3 Nsun6 Nudt3 Nudt6 Nuf2 Nufip2 Numb Nup43 Nxt2 Odf2l Odr4 Oga Ogt Orc4 Orc6 Osbpl9 Osgep Osgepl1 Otulin Pabir2 Pafah2
Pag1 Pan3 Pank1 Papola Papolg Paqr8 Parp2 Pask Paxbp1 Pcbd2 Pcbp1 Pcf11 Pcid2 Pcnx4 Pcyox1l Pde7a Pdik1l Pex1 Pgap2 Pgap3 Phf6 Phip Pias2 Pibf1 Pigb
Pigg Pign Pikfyve Pkn2 Plag1 Plekha8 Plk4 Pms1 Pnn Pnrc2 Poc5 Polg2 Poli Polk Ppil2 Ppip5k2 Ppwd1 Prepl Prickle4 Primpol Prox2 Prpf3 Prpf38a Prr14l Prr22
Psme3ip1 Pstk Ptar1 Ptcd3 Pter Ptpdc1 Pum2 Pus10 Pus7l Pwwp2a Qtgal Rab27b Rab28 Rabl2 Rad18 Rad51d Rad54b Ranbp17 Rapgef6 Rars2 Rasa1 Rasa2 Rbl1 Rbm12b1 Rbm12b2
Rbm25 Rbm26 Rbm33 Rbm34 Rbm4 Rbm41 Rbm45 Rbm48 Rchy1 Rcor3 Relch Resf1 Rfc4 Rfc5 Rfx3 Rfx7 Rictor Rmi1 Rmi2 Rnf170 Rnf44 Rpain Rsph3a Rsph3b Rufy2
Rufy3 Rwdd3 S100pbp Sanbr Sapcd1 Sars2 Sass6 Saxo2 Scai Secisbp2 Sepsecs Serinc5 Setd4 Setd6 Setdb1 Setdb2 Sfmbt2 Sgk3 Sgo2a Sgo2b Sh2d4a Sh3yl1 Skp2 Slc10a7 Slc12a6
Slc24a1 Slc25a14 Slc25a35 Slc25a40 Slc30a7 Slc33a1 Slc35a5 Slc35e3 Slc37a4 Slc38a6 Slc38a9 Slc39a10 Slc5a3 Slf1 Slx4ip Smad5 Smarcad1 Smc6 Smg7 Smg9 Smim8 Snapc3 Snhg4 Snrnp48 Snx13
Socs5 Sp3 Spdya Spdye4a Spdye4b Spef2 Spg7 Spice1 Spns1 Spopl Sppl2b Srd5a1 Srsf1 Srsf10 St7l Stam2 Stambpl1 Stau1 Stau2 Stil Ston2 Stox2 Strada Strn Stx17
Stx19 Stx6 Supt20 Suv39h1 Syne4 Tacc3 Taf1 Taf1a Taf1c Tarbp1 Tardbp Tas2r120 Tas2r136 Tasor Tbc1d19 Tbc1d32 Tbc1d4 Tbc1d8b Tbck Tbl1xr1 Tceanc2 Tcerg1 Tctn1 Tdrd3 Tefm
Tent2 Tet1 Tet2 Thada Thnsl1 Thoc1 Tiam2 Timcc Tmem161b Tmem170 Tmem182 Tmem19 Tmem209 Tmem212 Tmem260 Tmem39a Tmem41b Tmem62 Tmem65 Tmem68 Tmem69 Tmem79 Tmpo Tnks Tnrc6a
Tnrc6b Tonsl Topbp1 Tph1 Tpp2 Traf6 Trappc13 Trappc2 Trappc6b Trim12a Trim12c Trim30a Trim30c Trim30d Trim38 Trim41 Trim5 Trim52 Trim59 Trim66 Trmt10b Trmt13 Tssk4 Ttc12 Ttc13
Ttc14 Ttc17 Ttc34 Ttc5 Ttll4 Tube1 Tubgcp3 Tubgcp4 Tubgcp5 Tyms Tyw5 Uba5 Uba6 Ube3d Ubn2 Ubp1 Ubxn11 Unkl Upf3b Usp46 Usp49 Uvssa Vill Vps36 Vps39
Vps52 Vps8 Washc4 Wdfy2 Wdpcp Wdr11 Wdr37 Wdr5b Wdr88 Wrn Xaf1 Xpnpep3 Xpo4 Ythdc2 Zbtb33 Zbtb37 Zbtb41 Zc3h11d Zc3h8 Zcchc4 Zdhhc13 Zdhhc17 Zdhhc20 Zdhhc21 Zdhhc6
Zfp11 Zfp14 Zfp146 Zfp148 Zfp207 Zfp236 Zfp248 Zfp260 Zfp280d Zfp30 Zfp326 Zfp334 Zfp354b Zfp397 Zfp420 Zfp518a Zfp595 Zfp606 Zfp612 Zfp62 Zfp638 Zfp644 Zfp69 Zfp711 Zfp738
Zfp78 Zfp839 Zfp90 Zfp953 Zfp956 Zfp961 Zfp974 Zfy1 Zfy2 Zglp1 Zkscan6 Zkscan8 Zmym1 Zmym2 Zmym6 Zranb2 Zranb3 Zwilch Zxdc

Transcription factor: Zfp457 (zinc finger protein 457)
